Familial Mediterranean Fever
Homo sapiens, Harmonizome dataset DisGeNET Gene-Disease Associations

A hypersensitivity reaction type II disease characterized by recurrent episodes of fever and acute inflammation of the membranes lining the abdomen, joints and lungs; caused by mutations in the MEFV gene, which encodes the protein pyrin. (Human Disease Ontology, DOID_2987)

Link: https://www.disgenet.org/browser/0/1/0/C0031069
Set type: disease
Association: gene-disease associations curated from genetic association studies
Measurement: genetic association by data aggregation from genome-wide association and other genetic association studies

Genes (129):
- ABCB1 (ATP binding cassette subfamily B member 1)
- ABCC6 (ATP binding cassette subfamily C member 6)
- ABO (ABO, alpha 1-3-N-acetylgalactosaminyltransferase and alpha 1-3-galactosyltransferase)
- ACE (angiotensin I converting enzyme)
- ADA2 (adenosine deaminase 2)
- ADIPOQ (adiponectin, C1Q and collagen domain containing)
- AFP (alpha fetoprotein)
- AHSA1 (activator of HSP90 ATPase activity 1)
- AHSG (alpha 2-HS glycoprotein)
- AICDA (activation induced cytidine deaminase)
- AIMP2 (aminoacyl tRNA synthetase complex interacting multifunctional protein 2)
- APCS (amyloid P component, serum)
- C5 (complement C5)
- C5AR1 (complement C5a receptor 1)
- C5AR2 (complement C5a receptor 2)
- CAMP (cathelicidin antimicrobial peptide)
- CARD14 (caspase recruitment domain family member 14)
- CASP1 (caspase 1)
- CASP3 (caspase 3)
- CASP8 (caspase 8)
- CD14 (CD14 molecule)
- CD1A (CD1a molecule)
- CD1C (CD1c molecule)
- CHIT1 (chitinase 1)
- CISH (cytokine inducible SH2 containing protein)
- COL9A1 (collagen type IX alpha 1 chain)
- COL9A2 (collagen type IX alpha 2 chain)
- COL9A3 (collagen type IX alpha 3 chain)
- COMP (cartilage oligomeric matrix protein)
- CPB2 (carboxypeptidase B2)
- CRK (CRK proto-oncogene, adaptor protein)
- CRP (C-reactive protein)
- CTLA4 (cytotoxic T-lymphocyte associated protein 4)
- CXCL8 (C-X-C motif chemokine ligand 8)
- CXCR2 (C-X-C motif chemokine receptor 2)
- CYP3A4 (cytochrome P450 family 3 subfamily A member 4)
- DDIT4 (DNA damage inducible transcript 4)
- ELF4 (E74 like ETS transcription factor 4)
- ERAL1 (Era like 12S mitochondrial rRNA chaperone 1)
- ESR1 (estrogen receptor 1)
- F5 (coagulation factor V)
- FASLG (Fas ligand)
- FCGR1A (Fc gamma receptor Ia)
- FOS (Fos proto-oncogene, AP-1 transcription factor subunit)
- FOXP3 (forkhead box P3)
- GEM (GTP binding protein overexpressed in skeletal muscle)
- GJB2 (gap junction protein beta 2)
- GLA (galactosidase alpha)
- GLO1 (glyoxalase I)
- GPX1 (glutathione peroxidase 1)
- GRAP2 (GRB2 related adaptor protein 2)
- GSDMD (gasdermin D)
- HBA1 (hemoglobin subunit alpha 1)
- HBA2 (hemoglobin subunit alpha 2)
- HLA-C (major histocompatibility complex, class I, C)
- HLA-G (major histocompatibility complex, class I, G)
- IFNA2 (interferon alpha 2)
- IL10 (interleukin 10)
- IL18 (interleukin 18)
- IL1A (interleukin 1 alpha)
- IL1B (interleukin 1 beta)
- IL1RN (interleukin 1 receptor antagonist)
- IL4 (interleukin 4)
- IL6 (interleukin 6)
- IL6R (interleukin 6 receptor)
- JAK2 (Janus kinase 2)
- KIDINS220 (kinase D interacting substrate 220)
- KIR2DS1 (killer cell immunoglobulin like receptor, two Ig domains and short cytoplasmic tail 1)
- KIR2DS2 (killer cell immunoglobulin like receptor, two Ig domains and short cytoplasmic tail 2)
- KIR3DL1 (killer cell immunoglobulin like receptor, three Ig domains and long cytoplasmic tail 1)
- KIR3DL2 (killer cell immunoglobulin like receptor, three Ig domains and long cytoplasmic tail 2)
- LEP (leptin)
- LGALS3 (galectin 3)
- LMX1B (LIM homeobox transcription factor 1 beta)
- LPIN2 (lipin 2)
- LYZ (lysozyme)
- MAPK1 (mitogen-activated protein kinase 1)
- MAPK14 (mitogen-activated protein kinase 14)
- MAPK7 (mitogen-activated protein kinase 7)
- MEFV (MEFV innate immunity regulator, pyrin)
- MICA (MHC class I polypeptide-related sequence A)
- MIF (macrophage migration inhibitory factor)
- MVK (mevalonate kinase)
- NLRP12 (NLR family pyrin domain containing 12)
- NLRP3 (NLR family pyrin domain containing 3)
- NOD2 (nucleotide binding oligomerization domain containing 2)
- OCA2 (OCA2 melanosomal transmembrane protein)
- PACC1 (proton activated chloride channel 1)
- PIK3CG (phosphatidylinositol-4,5-bisphosphate 3-kinase catalytic subunit gamma)
- PKN1 (protein kinase N1)
- PLG (plasminogen)
- POLDIP2 (DNA polymerase delta interacting protein 2)
- PON1 (paraoxonase 1)
- PRKCA (protein kinase C alpha)
- PRKCB (protein kinase C beta)
- PRNP (prion protein (Kanno blood group))
- PRRT2 (proline rich transmembrane protein 2)
- PSTPIP1 (proline-serine-threonine phosphatase interacting protein 1)
- PYCARD (PYD and CARD domain containing)
- RAC1 (Rac family small GTPase 1)
- RNF19A (ring finger protein 19A, RBR E3 ubiquitin protein ligase)
- RNPC3 (RNA binding region (RNP1, RRM) containing 3)
- S100A1 (S100 calcium binding protein A1)
- S100A12 (S100 calcium binding protein A12)
- S100B (S100 calcium binding protein B)
- SAA1 (serum amyloid A1)
- SAA2 (serum amyloid A2)
- SCN8A (sodium voltage-gated channel alpha subunit 8)
- SEC23B (SEC23 homolog B, COPII component)
- SERPINE1 (serpin family E member 1)
- SERPING1 (serpin family G member 1)
- SIVA1 (SIVA1 apoptosis inducing factor)
- STING1 (stimulator of interferon response cGAMP interactor 1)
- STS (steroid sulfatase)
- TBC1D9 (TBC1 domain family member 9)
- THBD (thrombomodulin)
- TLR2 (toll like receptor 2)
- TLR4 (toll like receptor 4)
- TNF (tumor necrosis factor)
- TNFAIP3 (TNF alpha induced protein 3)
- TNFRSF11B (TNF receptor superfamily member 11b)
- TNFRSF1A (TNF receptor superfamily member 1A)
- TNFRSF1B (TNF receptor superfamily member 1B)
- TRIM21 (tripartite motif containing 21)
- TRIM38 (tripartite motif containing 38)
- TRIM5 (tripartite motif containing 5)
- VDR (vitamin D receptor)
- VEGFA (vascular endothelial growth factor A)
- XIAP (X-linked inhibitor of apoptosis)
